Organism: Mus musculus
Source: Enrichr library MGI Mammalian Phenotype Level 4 2024
Set type: genes associated with a phenotype
Resource: http://www.informatics.jax.org/

Genes (27):
Agr2, Apc, Bmp5, Cdkn1c, Cldn15, Clmp, Col1a1, Ctnnbip1, Dmd, Fgfr2, Gdf1, Gfra1, Ihh, Il6st, Irag1, Kit, Lamc2, Myh11, Nkx3-2, Papss2, Rag2, Shh, Slc27a4, Smarcad1, Sptbn1,
THUMPD3-AS1, Tns3

Gene set: Abnormal Digestive System Morphology MP:0000462
